GOBP_CORTICOSTERONE_SECRETION
Homo sapiens, MSigDB 2026.2.Hs, GO biological process

corticosterone secretion

Exact source: GO:0035934

Members (5):
TAC1, CRHR1, TSPO, KCNQ1, ECRG4
